InterPro Predicted Protein Domain Annotations
Organism: Homo sapiens
Source: Harmonizome
Protein domains predicted for gene products based on sequence similarity to known domain signatures

## Sodium:neurotransmitter symporter, betaine
Genes: SLC6A12

## Prostate and testis expressed protein 3
Genes: PATE3

## G2 nidogen/fibulin G2F
Genes: HMCN1, NID1, NID2

## Alpha-N-methyltransferase NTM1
Genes: NTMT2, NTMT1

## Endothelin-converting enzyme 2
Genes: ECE2

## Palmitoyltransferase ZDHHC8
Genes: ZDHHC8

## Prenylcysteine lyase
Genes: PCYOX1, PCYOX1L

## Aquaporin 10
Genes: AQP10

## Gamma-glutamylcyclotransferase
disease cluster belonging to disease group metabolic (Genetic Association Database)
Genes: GGCT

## Protection of telomeres protein 1
Genes: POT1

## Telomerase activating protein Est1
Genes: SMG5, SMG6, SMG7

## Protein of unknown function DUF4644
Genes: C16orf90

## Teashirt homologue 1
Genes: TSHZ1

## Fractalkine
Genes: CX3CL1

## Calpastatin
Genes: CAST

## Hepatic lipase
Genes: LIPC

## Peptidase S24/S26A/S26B/S26C
Genes: IMMP1L, IMMP2L, SEC11A, SEC11C

## Hydrolethalus syndrome protein 1
Genes: HYLS1

## DMAP1-binding
Genes: DIP2A, DIP2B, DIP2C, DNMT1, GNPTAB

## Peptidase M12B, ADAM-TS8
Genes: ADAMTS15, ADAMTS8

## Peptidase M76, ATP23
Genes: ATP23

## Heterogeneous nuclear ribonucleoprotein C
Genes: HNRNPC, HNRNPCL1, HNRNPCL2, LOC101060301, RALY, RALYL

## Bardet-Biedl syndrome 2 protein
Genes: BBS2

## Phosphoribosylaminoimidazole carboxylase PurE domain
Genes: PAICS

## Domain of unknown function DUF4098
Genes: FAM185A

## Protein of unknown function DUF2371, TMEM200
Genes: TMEM200A, TMEM200B, TMEM200C

## Frizzled-10
Genes: FZD10

## Testis-expressed protein 19
Genes: TEX19

## Lebercilin
Genes: LCA5

## Protein of unknown function DUF4528
Genes: C15orf61

